Organism: Homo sapiens
Source: Probes & Drugs

Targets (8):
- CYP1A2 (cytochrome P450 family 1 subfamily A member 2): biochemical pActivity 5.14
- CYP2B6 (cytochrome P450 family 2 subfamily B member 6): biochemical pActivity 5.1
- CYP2C19 (cytochrome P450 family 2 subfamily C member 19): biochemical pActivity 5.85
- CYP2C9 (cytochrome P450 family 2 subfamily C member 9): biochemical pActivity 5.79
- CYP2D6 (cytochrome P450 family 2 subfamily D member 6 (gene/pseudogene)): biochemical pActivity 4.81
- CYP3A4 (cytochrome P450 family 3 subfamily A member 4): biochemical pActivity 5.56
- HSD17B1 (hydroxysteroid 17-beta dehydrogenase 1): biochemical pActivity 7.7; cellular pActivity 6.55
- HSD17B2 (hydroxysteroid 17-beta dehydrogenase 2): biochemical pActivity 6.27

Compound: PD182717
